phosphatidic acid biosynthetic process
Homo sapiens, Harmonizome dataset GO Biological Process Annotations 2015

The chemical reactions and pathways resulting in the formation of phosphatidic acid, any derivative of glycerol phosphate in which both the remaining hydroxyl groups of the glycerol moiety are esterified with fatty acids. (Gene Ontology, GO_0006654)

Link: http://amigo.geneontology.org/amigo/term/GO:0006654
Set type: biological process

Genes (29):
- SLC27A1 (solute carrier family 27 member 1)
- GPAT3 (glycerol-3-phosphate acyltransferase 3)
- PLA2G5 (phospholipase A2 group V)
- GPD1L (glycerol-3-phosphate dehydrogenase 1 like)
- PLA2G10 (phospholipase A2 group X)
- LCLAT1 (lysocardiolipin acyltransferase 1)
- AGPAT5 (1-acylglycerol-3-phosphate O-acyltransferase 5)
- LPCAT4 (lysophosphatidylcholine acyltransferase 4)
- AGPAT2 (1-acylglycerol-3-phosphate O-acyltransferase 2)
- PLD1 (phospholipase D1)
- GPD1 (glycerol-3-phosphate dehydrogenase 1)
- PLA2G2F (phospholipase A2 group IIF)
- GPAT2 (glycerol-3-phosphate acyltransferase 2, mitochondrial)
- PLD2 (phospholipase D2)
- PLA2G12A (phospholipase A2 group XIIA)
- PLA2G2A (phospholipase A2 group IIA)
- PLA2G1B (phospholipase A2 group IB)
- AGPAT1 (1-acylglycerol-3-phosphate O-acyltransferase 1)
- GNPAT (glyceronephosphate O-acyltransferase)
- ABHD5 (abhydrolase domain containing 5, lysophosphatidic acid acyltransferase)
- AGPAT3 (1-acylglycerol-3-phosphate O-acyltransferase 3)
- LPCAT1 (lysophosphatidylcholine acyltransferase 1)
- PLA2G4D (phospholipase A2 group IVD)
- GPAM (glycerol-3-phosphate acyltransferase, mitochondrial)
- PLA2G4A (phospholipase A2 group IVA)
- GPAT4 (glycerol-3-phosphate acyltransferase 4)
- PLA2G2D (phospholipase A2 group IID)
- AGPAT4 (1-acylglycerol-3-phosphate O-acyltransferase 4)
- PLA2G2E (phospholipase A2 group IIE)
